Gene list: ribosome biogenesis (GO:0042254)
Species: Caenorhabditis elegans
Database: WormEnrichr library GO Biological Process 2018
Set type: genes annotated to a Gene Ontology biological process

Genes (38):
znf-622, rpl-14, ZK795.3, ddx-15, eif-6, abce-1, pro-1, F55F10.1, gldi-11, ran-1, rpl-35A, mac-1, popl-4, Y45F10D.7, tag-151, dis-3, rpsa-1, ZC434.4, nol-16, C18A3.3, byn-1, disl-2, rpl-26, nol-9, mtg-1,
pro-2, rpl-34, rrsr-1, rrp-1, C48B6.2, sart-3, C43E11.9, nol-6, F44G4.1, T23D8.3, Y52B11A.10, rps-7, F10E7.5
